# negative regulation of gluconeogenesis

Organism: Mus musculus
Source: Gene Ontology annotations
Aspect: biological process
Evidence codes: IBA biological aspect of ancestor; IDA direct assay; IEA electronic annotation; IMP mutant phenotype; ISO sequence orthology; ISS sequence or structural similarity

Any process that stops, prevents, or reduces the frequency, rate or extent of gluconeogenesis.

Genes annotated directly (21):
- Adipoq (adiponectin, C1Q and collagen domain containing): acts upstream of or within, IDA PMID:11479628
- C1qtnf12 (C1q and tumor necrosis factor related 12): acts upstream of or within, IDA (negatively regulates gluconeogenesis) PMID:22275362 | involved in, IBA
- C1qtnf3 (C1q and tumor necrosis factor related protein 3): acts upstream of or within, IDA PMID:20952387; ISO | involved in, IEA; ISO
- Clk2 (CDC-like kinase 2): involved in, IMP PMID:20074525
- Cry1 (cryptochrome circadian regulator 1): involved in, IMP PMID:28790135; IMP PMID:29937374
- Ep300 (E1A binding protein p300): involved in, IEA; ISO
- Erfe (erythroferrone): involved in, IBA
- Gck (glucokinase): involved in, ISS; IEA; ISO
- Il6 (interleukin 6): involved in, ISO
- Kat2a (K(lysine) acetyltransferase 2A): involved in, ISO
- Lepr (leptin receptor): acts upstream of or within, IMP (negatively regulates gluconeogenesis) PMID:24051374
- Mtcl2 (microtubule crosslinking factor 2): involved in, IMP PMID:20813965
- Mup1 (major urinary protein 1): involved in, IDA PMID:19258313
- Nr0b1 (nuclear receptor subfamily 0, group B, member 1): involved in, IEA; ISO
- Obp2a (odorant binding protein 2A): acts upstream of or within, IMP (occurs in liver) PMID:21135134
- Pgp (phosphoglycolate phosphatase): involved in, ISS; ISO; IEA
- Serpina12 (serine (or cysteine) peptidase inhibitor, clade A (alpha-1 antiproteinase, antitrypsin), member 12): acts upstream of or within, IDA (negatively regulates gluconeogenesis) PMID:22837305
- Sik1 (salt inducible kinase 1): involved in, IDA PMID:16148943
- Sirt6 (sirtuin 6): acts upstream of or within, ISO | involved in, ISS; IEA; ISO
- Tcf7l2 (transcription factor 7 like 2, T cell specific, HMG box): involved in, ISO
- Usp7 (ubiquitin specific peptidase 7): involved in, ISS; ISO

Genes annotated directly: involved in, ISS (7):
- Mst1 (macrophage stimulating 1 (hepatocyte growth factor-like))
- Mup11 (major urinary protein 11)
- Mup2 (major urinary protein 2)
- Mup3 (major urinary protein 3)
- Mup4 (major urinary protein 4)
- Mup5 (major urinary protein 5)
- Xpc (xeroderma pigmentosum, complementation group C)

Identifier: GO:0045721
Synonyms: down regulation of gluconeogenesis; down-regulation of gluconeogenesis; downregulation of gluconeogenesis
Parent terms: is a regulation of gluconeogenesis; is a negative regulation of biosynthetic process; is a negative regulation of carbohydrate metabolic process; is a negative regulation of small molecule metabolic process
Regulates: negatively regulates gluconeogenesis
